CpxR iModulon
Escherichia coli K-12 MG1655, iModulonDB, dataset precise278

Regulator: CpxR
Function: Various stress responses
Category: Stress Response
Overlap with the known regulon: precision 47%, recall 13%
Method: independent component analysis of an RNA expression compendium
Expression variance explained: 0.03%

Member genes:
- yagU (b0287): inner membrane protein that contributes to acid resistance [Function unknown]
- hha (b0460): hemolysin expression modulating protein [Transcription]
- tomB (b0461): protein that modulates Hha toxicity [Replication, recombination and repair]
- yliI (b0837): aldose sugar dehydrogenase YliI [Carbohydrate transport and metabolism]
- yccA (b0970): modulator of FtsH protease [Function unknown]
- ldtC (b1113): L,D-transpeptidase YcfS [Cell wall/membrane/envelope biogenesis]
- dgcZ (b1535): diguanylate cyclase DgcZ [Signal transduction mechanisms]
- asr (b1597): acid shock protein
- mdtJ (b1600): multidrug/spermidine efflux pump membrane subunit MdtJ [Inorganic ion transport and metabolism]
- htpX (b1829): zinc dependent endoprotease [Post-translational modification, protein turnover,and chaperones]
- yobB (b1843): putative carbon-nitrogen hydrolase family protein YobB [Function unknown]
- yebE (b1846): conserved inner membrane protein YebE [Function unknown]
- ftnB (b1902): putative ferritin-like protein [Inorganic ion transport and metabolism]
- raiA (b2597): stationary phase translation inhibitor and ribosome stability factor [Translation, ribosomal structure and biogenesis]
- alx (b3088): putative membrane-bound redox modulator Alx [Inorganic ion transport and metabolism]
- yjfN (b4188): protease activator [Function unknown]
- cpxP (b4484): periplasmic protein CpxP [Cell motility]
